Organism: Drosophila melanogaster
Source: FlyEnrichr library GO Molecular Function 2018
Set type: genes annotated to a Gene Ontology molecular function

Genes (13):
Fic, Trf4-1, hrg, Nmnat, Gld2, wisp, Flad1, Aptx, CG34015, Ppat-Dpck, CG15362, cin, Trf4-2

Gene set: adenylyltransferase activity (GO:0070566)
